ZNF184 (zinc finger protein 184)
Homo sapiens, ChEA3 tissue library, retina

Content: genes co-expressed with the factor in samples of this tissue

Co-expressed genes (300):
KIAA1586, ZSCAN12, ZSCAN16, SPAST, FANCL, MTF2, THUMPD2, NDUFAF7, PGBD1, GCFC2, ZNF669, SP3, NSUN6, ZSCAN23, PAPOLG, ARL5B, TPR, PUM2, ZNF138, MSH6, ZNF678, N4BP2, DCP2, TET3, FOXN2,
PMS1, DHX57, WDCP, ZNF670, NVL, NAA16, LCOR, RBBP4, FBXO11, SMARCA5, TMEM170B, ZNF107, HNRNPU, NFYA, PIGF, ZMYM2, CCT6A2P, TADA1, EIF3EP1, SRSF12, YAE1, KLHL23, CHD1, INSM2, LCORL,
USP49, PTBP2, CCNT2, AKT3, ZNF140, RNF2, ZNF732, PBRM1, CEP97, ZNF318, ATL2, PDS5B, ENAH, GPHRB, ZBTB10, SLC10A4, DDX59, CNTLN, KCNT2, OSGEPL1, CDH12P2, DHX9, CCNJ, LDAH, SRSF10,
ODR4, BCL11A, RP11-33B1.1, RCOR3, CD207, ZSCAN9, ZNF454, CNTRL, ZFP69, HNRNPLL, DHX15, ZNF322, KCTD3, ZNF189, PHF14, ZFP37, KIAA1958, MSH2, TIPRL, WDR33, SEPSECS, MATR3, MASP2, ZBTB26, EMSY,
CCT6A3P, TAF11, RFX3, EFCAB7, PELI1, SMARCAD1, XPO1, ZBTB41, RBM12B, CAND1, THAP9, ANKRD18EP, EZH2, IQCB1, STXBP5L, CLHC1, MAP4K3, FAM117B, SECISBP2, SUV39H2, DCAF16, RASGEF1B, PURG, SNAPC3, CCDC15,
PANK3, ZBTB18, CREB1, PDE7A, ZNF680, PKN2, ZNF197, ZNF451, ANKRD49, TRMT61B, TRIM24, EML4, RIF1, STAG1, CPSF6, MYCL, NSD3, E2F6, HAUS3, ZNF638, CCDC138, BCLAF1, PHF20L1, U2SURP, NFXL1,
C9orf72, GMCL1, ZSCAN12P1, TAF5, TRAPPC11, SHLD3, ZKSCAN7, CRACD, TAF1A, ZFYVE16, ZBTB39, RFXAP, VPS54, MED23, RP11-611L7.2, RP4-777O23.3, ANKRD20A2P, METTL14, CEP85L, COX6CP10, RP4-635E18.9, AC092835.2, MAML3, PGAP1, MRPS31P4,
FUT4, NUCKS1, ELOCP19, PRP4K, ADGRA3, ZNF141, ZNF438, UBR5, ACVR2B, DHX36, DNMT3A, CBR4, LRRCC1, PHIP, IPO9, INTS8, TRIM13, H3-3A, DENND1B, ATF7IP, CEP68, SF3B1, AC125232.1, CENPC, BTAF1,
PCDHB3, HSF2, EPC2, TRIM33, PPWD1, CREB3L4, FAM184A, TAL2, XRCC5, PLCL2, ZNF721, LRP6, USP34, MSL2, PPIEL, SUPT3H, PEX13, DNAJC8P1, ZNF214, RP11-488L18.4, ITGB3BP, BLOC1S5, CAVIN4, SLC10A7, PHOSPHO2,
ZNF22, AC006042.8, ARHGAP19, ATAD2B, MTX3, PROKR1, NUP133, ZC3H11A, ZNF518B, SIRT1, INTS7, MTCL3, CEP170, UHRF2, FANCC, AC083862.6, AF131215.1, KBTBD6, PCDHA3, MIER3, MRPS31P5, ING3, POGK, ZNF354A, FUT9,
KRT18P6, MTRF1, SLCO5A1, BICD1, AC011290.5, TTC21B, ZSCAN21, TUT4, THAP2, ZKSCAN4, LARP1B, FBXO45, PPP4R2, ZNF852, TMEM260, ZNF84, FAM76B, HELLS, ETAA1, SREK1, ZNF879, RMDN2, MPHOSPH9, RNF214, TAF1B,
RPSAP41, RP11-562I5.1, E2F5, FUBP1, SKIL, FSAF1, TAS2R14, ZSCAN26, SPATA46, TNKS, NRARP, PSPC1, LYSMD1, CEP295, GPATCH2, MACO1, NIPBL, DBR1, CHD7, BUD13, TMEM218, ZFP62, RAB39A, BPHL, CEP57
